GO term: lyase activity
Species: Mus musculus
Database: Gene Ontology annotations
Description: Catalysis of the cleavage of C-C, C-O, C-N and other bonds by other means than by hydrolysis or oxidation, or conversely adding a group to a double bond. They differ from other enzymes in that two substrates are involved in one reaction direction, but only one in the other direction. When acting on the single substrate, a molecule is eliminated and this generates either a new double bond or a new ring.
Identifier: GO:0016829
Parent terms: is a catalytic activity
Child terms with annotated genes: protoporphyrin ferrochelatase activity (1); carbon-carbon lyase activity (51); carbon-oxygen lyase activity (79); carbon-nitrogen lyase activity (12); carbon-sulfur lyase activity (12); phosphorus-oxygen lyase activity (31); protein-DNA covalent cross-linking activity (1)
Aspect: molecular function
Evidence codes: IDA direct assay; IEA electronic annotation; ISO sequence orthology; ISS sequence or structural similarity

Genes annotated directly (6):
- Polb (polymerase (DNA directed), beta): enables, ISS; IEA; ISO
- Hacl1 (2-hydroxyacyl-CoA lyase 1): enables, IDA PMID:11171065
- Ptges2 (prostaglandin E synthase 2): enables, ISS; IEA; ISO
- Neil1 (nei endonuclease VIII-like 1 (E. coli)): enables, IDA PMID:12200441
- Hmgb1 (high mobility group box 1): enables, IEA; ISO
- Phykpl (5-phosphohydroxy-L-lysine phospholyase): enables, ISO (part of non-proteinogenic amino acid catabolic process; occurs in mitochondrial matrix) PMID:22241472

Genes annotated directly: enables, IEA (8):
Acod1, Dera, Fh1, Gldc, Hoga1, Mocos, Npl, Tha1

Further genes annotated to more specific terms (178):
Xrcc5, Pcbd1, Ogg1, Gucy1a2, Ggact, Ca8, Fahd1, Mocs1, Ehhadh, Shmt1, Rps3, Neil2, Aldoa, Gadl1, Echs1, Ca12, Cyp1a2, Acmsd, Xrcc6, Npr1, Sdsl, Tyw1, Azin1, Pdxdc1, Amd2,
Nthl1, Alox15, Gstm4, Aco1, Csad, Echdc3, Mgst2, Aldoc, Tsen2, Cd38, L3hypdh, Hdc, Pts, Bkgd, Eno4, Alox5ap, Gmds, Pck1, Adcy2, Ca1, Kyat1, Cenpv, Adcy1, Adsl, Cyp2s1,
Gucy1b2, Hmbs, Asl, Gad2, Hacd4, Uxs1, Aldoart2, Naxd, Rnase1, Polq, Dglucy, Sds, Tgds, Me1, Adcy5, Tbxas1, Sgpl1, Pck2, Me3, Ca2, Ggcx, Uros, Umps, Ca5b, Adcy8,
Tpi1, Ltc4s, Fasn, Amd1, Hadha, Mvd, Shmt2, Hacd3, Neil3, Coq4, Apip, Ca14, Gucy2g, Ca6, Ca9, Rnaset2a, Ppcdc, Fech, Glo1, Rnaset2b, Hmgcll1, Hmga1, Chac1, Eno2, Park7,
Adcy9, Ptgis, Npr2, Hsd17b4, Etnppl, Me2, Ireb2, Chac2, Ggct, Echdc1, Tkfc, Adcy4, Odc1, Gucy2f, Cyp1a1, Auh, Mgst3, Ca11, Alkbh1, Pcbd2, Scly, Ca3, Ear4, Pam, Mlycd,
Got1, Ca4, Hmgcl, Cyp1b1, Srr, Ca5a, Dcph1, Adcy10, Hccs, Adcy6, Gucy2d, Tsen34, Echdc2, Eno3, Urod, Cbs, Gucy2e, Hacd1, Adcy7, Aco2, Gucy2c, Adcy3, Rnase2b, Cth, Ddc,
Hacd2, Cdyl, Gucy1a1, Hal, Ca7, Aloxe3, Uroc1, Polg, Hmces, Gucy1b1, Urad, Paics, Ddt, Ca15, Hmga2, Kyat3, Eno1, Ca13, Poll, Clybl, Ptprz1, Gad1, Gatd1, Ca10, Aldob,
Ftcd, Pisd, Alad
